Synaptic term: postsynaptic density assembly
Species: Homo sapiens
Database: SynGO
GO term: GO:0097107

Annotated genes (5):
- C1QL2 (complement C1q like 2): PMID 27133466 (cultneuron, nonneuron, confocal, overexpression)
- C1QL3 (complement C1q like 3): PMID 27133466 (cultneuron, nonneuron, confocal, overexpression)
- NPTX1 (neuronal pentraxin 1): PMID 29024665 (cultneuron, confocal, rnai, antagonist, antibody)
- NRXN3 (neurexin 3): PMID 27133466 (cultneuron, nonneuron, confocal, overexpression)
- NTRK3 (neurotrophic receptor tyrosine kinase 3): PMID 21262467 (intacttissue, cultneuron, confocal, antagonist, antibody)
